Signature: Viral_Chetaille09_76genes
Species: Homo sapiens
Database: GeneSigDB
Description: Table S4. Genes differentially expressed between the 42 nodular sclerosis cHL samples and the 17 mixed cellularity cHL samples (XLS  27 KB) * Probe sets are ordered according to decreasing DS (Discriminating Score).
Tissue: Viral
Study organism: Human
Platform: affy_U133A_2
Source paper: PMID 19096012, TableS41

Genes (66):
- BEX3 (brain expressed X-linked 3)
- CALD1 (caldesmon 1)
- CASP5 (caspase 5)
- CD38 (CD38 molecule)
- CDH11 (cadherin 11)
- CFI (complement factor I)
- CHN1 (chimerin 1)
- COL6A3 (collagen type VI alpha 3 chain)
- COPZ2 (coat protein complex I subunit zeta 2)
- DCN (decorin)
- DDAH1 (dimethylarginine dimethylaminohydrolase 1)
- EFEMP2 (EGF-like fibulin extracellular matrix protein 2)
- FBLN1 (fibulin 1)
- FERMT2 (FERM domain containing kindlin 2)
- FKBP14 (FKBP prolyl isomerase 14)
- FKBP9P1 (FKBP prolyl isomerase 9 pseudogene 1)
- G0S2 (G0/G1 switch 2)
- GIT2 (GIT ArfGAP 2)
- GNG12 (G protein subunit gamma 12)
- GPM6B (glycoprotein M6B)
- HPS5 (HPS5 biogenesis of lysosomal organelles complex 2 subunit 2)
- IGFBP4 (insulin like growth factor binding protein 4)
- INPP5A (inositol polyphosphate-5-phosphatase A)
- ITGAV (integrin subunit alpha V)
- ITGB1 (integrin subunit beta 1)
- KAZN (kazrin, periplakin interacting protein)
- LAD1 (ladinin 1)
- LGALS8 (galectin 8)
- LILRA3 (leukocyte immunoglobulin like receptor A3)
- LIMA1 (LIM domain and actin binding 1)
- LMCD1 (LIM and cysteine rich domains 1)
- LXN (latexin)
- MACROH2A2 (macroH2A.2 histone)
- MCAM (melanoma cell adhesion molecule)
- MTUS1 (microtubule associated scaffold protein 1)
- MXRA8 (matrix remodeling associated 8)
- MYO1B (myosin IB)
- NCK2 (NCK adaptor protein 2)
- NCKAP1 (NCK associated protein 1)
- NDN (necdin, MAGE family member)
- NET1 (neuroepithelial cell transforming 1)
- PADI2 (peptidyl arginine deiminase 2)
- PAPSS2 (3'-phosphoadenosine 5'-phosphosulfate synthase 2)
- PARP6 (poly(ADP-ribose) polymerase family member 6)
- PDGFRA (platelet derived growth factor receptor alpha)
- PDPN (podoplanin)
- PLK2 (polo like kinase 2)
- PLS3 (plastin 3)
- PMP22 (peripheral myelin protein 22)
- PON2 (paraoxonase 2)
- PTGIS (prostaglandin I2 synthase)
- RHOC (ras homolog family member C)
- SECISBP2 (SECIS binding protein 2)
- SERPINF1 (serpin family F member 1)
- SLAMF7 (SLAM family member 7)
- SLC37A1 (solute carrier family 37 member 1)
- SOX4 (SRY-box transcription factor 4)
- SULF1 (sulfatase 1)
- THY1 (Thy-1 cell surface antigen)
- TLR8 (toll like receptor 8)
- TMEM47 (transmembrane protein 47)
- TNFRSF21 (TNF receptor superfamily member 21)
- TPD52L1 (TPD52 like 1)
- TPM2 (tropomyosin 2)
- TRIP10 (thyroid hormone receptor interactor 10)
- UCHL1 (ubiquitin C-terminal hydrolase L1)
